Organism: Rattus norvegicus
Source: Gene Ontology annotations
Aspect: biological process
Evidence codes: IEA electronic annotation; ISO sequence orthology

Genes annotated directly (9):
- Col2a1 (collagen type II alpha 1 chain): involved in, ISO
- Fgf10 (fibroblast growth factor 10): acts upstream of or within, ISO
- Fgfr2 (fibroblast growth factor receptor 2): acts upstream of or within, ISO
- Plxna2 (plexin A2): involved in, IEA; ISO
- Sema3c (semaphorin 3C): involved in, IEA; ISO
- Shh (sonic hedgehog signaling molecule): acts upstream of or within, ISO
- Sox9 (SRY-box transcription factor 9): involved in, IEA; ISO
- Wnt3 (Wnt family member 3): involved in, ISO
- Zfp219 (zinc finger protein 219): involved in, ISO

GO term: limb bud formation
The process pertaining to the initial formation of a limb bud from unspecified parts. This process begins with the formation of a local condensation of mesenchyme cells within the prospective limb field, and ends when a limb bud is recognizable.
Identifier: GO:0060174
Synonyms: limb formation; limbbud formation
Parent terms: is a anatomical structure formation involved in morphogenesis; part of limb morphogenesis
